# MYBL2 (MYB proto-oncogene like 2) (part 2 of 3)

Organism: Homo sapiens
Source: GTRD 20.06
Method: at least one ChIP-seq meta-cluster of the factor in the promoter, -1000 to +100 bp from the transcription start site

Bound genes, continued:
CDK2AP2 RNF5 AP001267.1 MRPS18C FLAD1 UPP2 RNU7-113P SPC24 AL354861.3 TSC22D2 ENSG00000213888 UQCC6 MUTYH LRRC14 CRTAP GSPT1 GSK3A KBTBD6-DT CCDC66 SYNJ2BP RSU1 MTERF4 UBE2I UBXN4 BLTP2
ENSG00000176124 ACTR3 ENSG00000267120 MMUT RPS6KB2 QRSL1 TMEM94 FAM53B HAUS6 PYROXD1 MGST3 SSBP2 DNAJC10 ASAH1 DEPDC4 LSM12 GGA2 FCF1 SLC38A7 GGCT LOC124901582 PARK7 C8orf44 BAG6 GABRE
TICAM2 ENSG00000280233 HYAL2 CRBN AC073842.2 WAS ZNF165 PDCD5 MICAL3 EPHA2 AP001160.3 ENSG00000232546 ENSG00000282381 KPNA1 TMEM87B RTF2 HACD3 NCOA7 COPG1 ELL FGFR1 METTL16 CEP350 NOB1 ATL3
PHKB FKBPL SQSTM1 DYNC1LI2-DT POLR1E RUMY2 NAPB ENSG00000266904 RAB5IF SLC67A2 MTHFD2L LRRC23 LOC124901449 EIF3E RBM34 TRAPPC6B LINC00958 AC104472.1 ROGDI ENSG00000227383 ACTL6B DDX1 ATP11C AKAP1 EBNA1BP2
ZNF839 RHOT1 LOC100505942 ENSG00000255292 ENSG00000256407 TSPAN3 SHMT1 MLH1 TERF2 ENSG00000228801 GIHCG ENSG00000251484 TTF1 RPS27L NEK2 SPSB3 SMIM14 IRAK1 MAP3K7 ENSG00000197912 ENSG00000279446 CAPN7 NEDD8-MDP1 AL031587.3 ENSG00000256377
KIF4A MMD XPOT KIFC1 ENSG00000247199 IFT20 ING4 IQCC ANLN FCSK ALKBH8 TMEM184A ETAA1 ZBTB6 AC016027.1 ID2 METTL2B ENSG00000280959 FMNL3 DANCR USP32 TLX2 CCDC106 RBM4 WAPL-DT
ZNF564 ZFP36L1 TIGD1 NIBAN1 AP4E1 TTYH1 MIR4999 VPS35L CREBZF SEPTIN10 CES3 SIPA1 AL139035.1 METAP1 AL807740.1 KIF15 PABIR2 C20orf203 PROSER2-AS1 SHLD2 SLC25A19 HMBS HYPK MRPS11 EXO1
AP1S3 FAAP24 SNORC PDXK ENSG00000223635 RNGTT CBR4 ENSG00000253633 EFCAB6-DT AC010735.2 LINC02166 IRF1 RNVU1-26 PRRT1 SLC6A12 NARS1 ZDHHC13 HNRNPF PSTK ZGRF1 YPEL2 SMG7 XRCC2 AC012306.2 AC087393.2
TAF12 LRRC58 ALG10B EME1 ZNF271P ENSG00000269968 MAGOH-DT KICS2 TDRD7 F11 RNF216 NOL11 ENSG00000279306 ZNF26 CEP192 SLC27A5 FAM131A OTUD4 R3HDM2-DT ING2 ZNF577 H3C11 H4C16 FBXL12 TSN
DRAM1 ADPRS AC011468.5 RUBCN MINDY3 TSC2 ENSG00000228917 H4C1 HMCN1 ZNF580 ENPP3 MSC VKORC1 OSBPL5 MAPT FAM86C1P EIF3J-DT DEF8 POLK CRLF3 UBA5 ANKIB1 ENSG00000167807 ENSG00000275645 ARHGAP32
ADAMTSL4-AS2 PIBF1 CNOT6 NAGLU MMP15 RAP2A CKLF-CMTM1 NR2C2AP LIFR ADRM1 SH3BP5L ZFTRAF1 CLIC4 C11orf68 GVQW3 ENSG00000260874 GRSF1 PSTPIP1 AL139424.1 AC090527.3 AANAT CSNK1D RABAC1 Z93241.1 C2orf42
UGT2B4 AC078802.1 SKIC2 AGK-DT LOC105372480 CNEP1R1 RCC2 NCOA3 DDX49 KDM4D OGFOD2 BBOX1 WDR83 PCNT ARPC1B ENSG00000271741 DSTYK ENSG00000260404 OSGIN1 MYH9-DT ATP5F1C ZNF37BP ZNF213-AS1 CCDC138 NUDCD1
ZNF426 HLA-DMA ERI1 ENSG00000283352 ERP44 SH2B3 HEXA-AS1 ENSG00000256966 UQCR10 CNOT11 TSC22D1 ENSG00000273299 LOC101928053 MIR3913-1 UHMK1 DVL2 NAT1 ZNF547 BOP1 AC008592.2 ODC1 SNORD3J CHERP LOC100652758 NECTIN2
AGO1 SMAD5 HDAC1 RIOK2 ZSCAN26 ENSG00000261514 FBRS MED8 COP1 RRP15 TOMM70 EIF2B2 FBXL3 MAP1A ASF1A PXN-AS1 TRPC4AP AC008760.2 TNNT2 EXOSC3 ENSG00000204055 MIR4512 FBL TFG STK4-DT
SNORA67 GMPR2 FEM1B MEX3A PEBP1 RPAP2 BABAM1 MND1 ERAP1 CDIN1 FADS1 ABCA3 FLNA SBNO1-AS1 DLG4 DARS1-AS1 ENSG00000216378 TDP1 SNAP29 LAMTOR5 AURKAIP1 CDKN1A ENSG00000225650 SNX18 ZNF326
RNU11 FAAP100 RPL10A ZNF331 DARS2 HIF1A-AS3 PRKDC MIR4727 PIK3IP1 FARS2 ENSG00000255513 LINC02268 PNPLA6 NPY1R ZNF786 TAF5L NRAV AC125613.1 RBM7 CHM ENSG00000236514 PPID SNORD35B GPR108 CEP152
CAB39 RBMX COG1 MAP2K5-DT PROCA1 ENSG00000279901 METTL17 C5orf24 DLC1 ENSG00000227262 PMAIP1 KHDRBS1 POR LRIG2 AL513211.1 MAMSTR IQCH-AS1 TBC1D8B SEC24B CRPPA-AS1 TNPO3 LIG3 ENSG00000164053 UBE2N LINC01056
TUBA4A PLCXD1 ETV3 CFAP418 ZMAT3 MIF SSTR5 ATF4 NAXE AKAP17A ZFP90 RAD52 ENSG00000280187 ZNF697 ABCB6 C15orf61 SCYL1 SPATA17 ZNF280B GLTP WDR74 NAGK PDK1 C9orf43 PLEKHA1
ENSG00000274798 AFTPH TMC5-AS1 ADPRHL1 HBS1L SDCBP ARNT NAA80 CRTC3-AS1 RER1 CASP2 MTOR SF3B4 AC092720.1 AC027307.1 ENSG00000229388 DENND4C ZNF37A RGS5 SEC22C DLGAP5 GPR199P PHAX DNAJC9-AS1 MAN2B2
UQCRQ CDK4 TAOK3 H2BC26 CCNF ZNF317 AC103591.3 ENSG00000272980 LDB1 HSPB6 BHLHE40 TIMM22 B4GALT1 THAP2 ENSG00000227702 SLC27A4 HLF TLL2 GANC LAMA5 TTC8 SLC7A5-AS1 TRMT6 ENSG00000272273 MCM10
AL031848.2 AL136309.4 TRUB2 NCKAP5L AL132711.1 LINC00857 CELF1 TGIF2 BIRC5 EAF1 AP4M1 CEP135 BUD13 PTPRCAP NDUFS3 DERA CCDC90B UBL5 SOCS3-DT ENSG00000283084 RDM1P5 ENSG00000269590 BPGM TK1 EFEMP2
OAT PTDSS1 SRD5A3-AS1 HOOK2 OPLAH KMT5B ENSG00000258457 LRRC37A3 EEF1E1 RNU2-17P MPI ZNHIT6 UGCG LINC01128 CRACD TFAM STARD3NL ENSG00000271853 TSLIG2 GPATCH4 ARV1 CCT4 SLC31A1 TM9SF4 RCE1
CHI3L2 SLC25A44 BRIP1 CDK8 ENSG00000230658 KRIT1 CRLS1 DDX56 ZNRF1 TUBB AC139530.1 PAM DIAPH3 PADI2 CPPED1 USP47 CLSTN1 ANKRD54 DEPDC5 ZFHX3-AS1 EBAG9 DMPK ENSG00000253603 MIR7-3HG RPS25
TAF1A-AS1 ENSG00000240875 HSPA9 POLR1G SRSF8 ITGA2B LRP6 NSFL1C BAHCC1 SWSAP1 AMOTL2 SRRM1 COG3 ZNF341 RAMAC TIMM13 ZNF195 ESCO2 NANP RECK LENG1 UPP1 RING1 AC009087.1 SIRPA
SMU1 GDI2 TTI2 OAZ1 AC008738.1 SPCS2 PDLIM7 EIF4A1 AC004803.1 RAVER1 ESRRA DTWD2 ITPR1-DT UROD VPS51 PTPN9 SDHAP2 PHF23 RBM41 SLAIN2 ENSG00000243024 CTNNBL1 ENSG00000266969 WASF2 RPUSD2
F7 RPL22 SSR3 FNDC3A TIMM23 ZNF566 RCN1 CASP7 H4C5 FAM216A FGFR1OP2 RPL23AP79 OIP5-AS1 DGKD ETV1 ARHGAP24 RASSF5 CASKIN2 BAMBI LMAN2L GDAP2 AP003068.1 ZNF594 DBF4 FARSB
ENSG00000257303 DLAT AC004839.2 IKZF5 ESRP2 STK11IP CHRNB1 TTPAL RRBP1 FRG1CP MLLT3 ZMYM5 LINC01144 SUGP1 ANKRD13A CCDC30 OTUB2 TRMT1 CDK1 TRIM65 UBXN11 CEP85 ADCY10 CSDE1 MSL3P1
NEDD8 ENSG00000279569 CMPK1 STX8 RN7SKP114 MEGF8 ERGIC2 ABCC11 LARP4B-DT C10orf88 SLC22A20P ITIH2 MRPL17 TMEM150A VPS33B ENSG00000259467 EMG1-1 TYW3 UBE2Q1 AC118658.1 ENSG00000257327 ZFX CSTF2 FKTN-AS1 GNE
RNVU1-28 GPN3 AC009560.1 RNU6-317P ZWILCH ENSG00000224786 BLCAP TOGARAM1 MRPS24 TFDP2 SNORD17 MICOS10 COQ5 CASC11 SLC39A11 GAA RFC4 B2M BRK1 RDM1 NDUFA12 ENSG00000248740 BNIP2 ERCC1 STT3A
WEE1 ANKRD13D ATF3 AC025259.1 HSPH1 RAD51-AS1 TEX14 ENSG00000272693 RNU12 ENSG00000279613 SLC52A2 WDTC1 TYW5 RASAL2 EFR3A ALG1 ANGPTL6 TMED5 NAGPA ATOSB ENSG00000256206 RNF25 ZNF827 FAM174C BLOC1S6
ACVR1B COPS4 IFT22 HP1BP3 PDZD11 YWHAZ POLR3E MTSS2 MCTP1 ZNF576 YWHAEP7 PKD1P6 ERCC6L2 ENSG00000258186 NXT2 PTRH2 POLE3 LINC02366 FOCAD-AS1 ZNF416 TNIP2 ZSWIM7 LITATS1 ENSG00000255139 RBM39
ZFP69 ATAD3A SAMD11 LIN9 ENSG00000279988 HS2ST1 B3GALT6 ENSG00000223508 WASHC4 AKR1C4 NUP210 ZNF461 BTF3L4 SEPSECS TMBIM4 WIZ DYNLT2B MIR4669 ATP6V1G2 ZNF302 AC005041.3 ACKR2 CLP1 KRT8 TULP3
PSMD7-DT THBS4 ANKRA2 FANCM ENSG00000230530 TIPARP ZFP30 AL513165.1 TMEM150B STAU2-AS1 ENSG00000240063 ENSG00000281010 SPAST CFAP70 SLC25A51 PON2 PTPA SNHG26 MISFA ATF7IP AC080013.5 TRIM3 PITPNM3 PSMA3-AS1 CPLANE2
DRC5 PRLR KPNB1 PABPC1L LENG8 ABHD14B CLOCK ENPP7 ZFAT ENSG00000228288 SOBP G3BP1 MIR130AHG ZNF747-DT PDZD9 TAF1C RN7SL2 ENSG00000255663 UBA6-DT ENSG00000273155 LINC00680 NUP62 IPO9-AS1 AL357033.3 AP001107.5
TBC1D31 ISY1-RAB43 DLX1 AC074044.1 PGAP4 MIR548A3 SNRPA1 CDK5RAP1 C2orf76 LOC101928782 IMPG1 IFT56 RPL10 PIGM FRG1HP ENSG00000260608 HYAL3 FUT4 SPEF2 WDR54 ENSG00000230438 ASB1 LOC100505985 RNU5E-4P ENSG00000278951
ZNF518A GAS2L3 NET1 MYL12B IREB2 ZNF619 SRARP TPRN ANAPC1 RACK1 EID1 KIFBP ZBED5 LRRC1 STK26 S1PR2 SUPT4H1 HDGF PISD MTCH1 ENSG00000282988 SMG7-AS1 OLR1 SWI5 DYNLL1
RNU6-31P H2AC4 SNORD54 UGGT1 ZNF674 ZNF17 TTC19 MRPS10 MRPS5 DAD1 CREBBP SRD5A1 CABYR INTS5 TNFRSF10B MCRIP2 MSANTD2-AS1 PDE4DIP PIAS2 SNAPC2 SERBP1 H3C10 ZNF549 NDUFA9 USP15
CASP4 URI1 GIPC2 PDCD6 MAN2A1 FUBP1 ZNF280D PIN4 EMC8 TOR1AIP2 COL9A2 MIR548AL ZNF565 SLC7A2 AFAP1 ZACN NEK10 USP16 REXO1 SNRNP40 CPSF4 AC108134.2 CAND1 USP40 UNKL
STOML2 ENSG00000242337 ITPRID2 F3 ZNF234 TYMS ENSG00000283563 CFAP43 CCNYL1 NCBP2 RHOBTB2-AS1 ENSG00000279656 TSC1 PRPF4 ZNF862 HNRNPUL1 MFF MSLNL TMEM102 ZNF571 SSR4P1 ADAP2 LOC101929270 LIG1 WDR45B
CYTH2 ENSG00000205794 CTBS SNORD46 CSGALNACT2-DT FBRSL1 PRAME ENSG00000264289 IGF2BP1 SRRD ZNF501 B4GALT7 CFAP210 ALDH3A2 MAGOHB ENSG00000227028 CPB2 AFP TRIP12 AL645939.4 TMCO1 ENSG00000233246 UBQLN1 ZFAND1 AL157400.5
NFX1 NUP93 UNC50 PRR4 SMAD6 MALT1 RPA1 AL049780.2 NHLRC2 ZNF687 LAMTOR4 CASP9 UCK1 SERINC1 AC079305.3 G6PC3 PRH1 LOC101929457 AKR1D1 TAF11 SHFL THADA SPOUT1 RHEB LMTK2
CCDC77 GYPA CIRBP C2 SOD2 GATAD2B CKAP2 ENSG00000231703 ENSG00000270299 CHAMP1 GTF3C1 ITFG2 AP1G1 RCOR1 PSMD8 HNRNPD PRPF19 MAML1 AC017104.3 SSU72-AS1 AAK1 NTHL1 NR1H2 SMC2 STXBP6
GLT8D1 ZNF526 METTL26 BBX TAB2 XRCC3 ENSG00000235354 ENSG00000225975 ELOB FANCB GTF2A1 HSBP1 MIOS PPCDC PGBD1 RBAK-RBAKDN NASP TMEM39A ARL6 SLC75A1 UBR3 PBDC1 AP001062.3 NABP1 CHAC2
FBXL19-AS1 DHFR2 PYGL ARMC9 MFSD1 PANK2 BRD2 TIMM17B SACM1L RPS6KA4 NQO2 TMEM191A UGP2 RPL37A-DT AC092944.1 RPS17 ARRDC3-AS1 CCDC24 BLMH POGLUT2 AL137802.2 WDR70 PPP2R5A AC100778.3 GSDMD
NUFIP1 ENSG00000268061 RRP1 GABPA SNORA24 KHK GNRHR2 RNVU1-31 NOD1 BX323046.1 FOLH1 SDF4 ACSS2 ACBD5 LYRM4 NFAT5 Z93930.3 WDR46 NHERF2 DCAF15 SOCS3 R3HDM2 RBM12 RNF227 CREM
AC016773.1 ALG6 PIM2 VPS26A SRPK1 GLS PLEKHH2 SNORA73A ENSG00000267740 CBR1 ATG14 ATP2B4 GUF1 ENSG00000275395 HNRNPA0 RYK TMEM60 ZBTB48 ENSG00000255254 HMGB3P22 ESCO1 PPAN SYNE1 UBE4A PFKM
ENSG00000247735 ENSG00000255104 PURA CHCHD1 DDX19B IRF2-DT ZBTB24 DENND6A ENSG00000267140 ENSG00000279140 MASP2 BIRC3 LIX1L-AS1 SHKBP1 DDHD2 ABHD3 CAPRIN1 AC009163.7 RNU4ATAC ADH6 RBM17 ZMAT1 MS4A4E PTMS TLE1
ZFP36 CCNJL RNF19A CFAP52 DNMT3B SNX2 SLC41A3-AS1 IRF3 C12orf76 AXL CAMLG ENSG00000257830 RPL29 HSPBP1 NLGN2 CIRBP-AS1 AP000769.2 PCGF5 AC010976.1 CTU1 RNA5SP452 FOXRED2 AC087239.1 ITGB8 DAZAP1
LDHB ZNF892 IRGQ MDP1 FSAF1 SNORD10 ZC3H13 SULF2 BPHL RBM14-RBM4 SLC3A2 ENSG00000262633 CHURC1 PDIA6 AC004771.4 DRC8 CLTC ZNF436 DGCR6L KAT8 BTBD18 WDR76 C2CD5 RFFL GMNN
AC254629.1 FAM117A PLSCR1 ZNF519 COMMD3 TMEM53 SGSM3 PUF60 CFAP99 MIR549A TCF3 STAG1 PRANCR ETFBKMT PTCD2 ENSG00000279986 UBXN6 SERPINI1 ACTR8 HMGA2 CCDC57 CEP95 SLC25A11 ARHGEF1 CNPY4
E2F8 LPCAT3 CCDC134 PDZD7 LTV1 CORO6 ENSG00000224897 CNBD2 ZZEF1 ENSG00000254699 CREB3L3 ZNF646 ZNF79 ZNF557 CETN2 SCAF1 AHCYL2 TGFBI B3GALT4 LMAN2 PTPRS AC008115.1 FGFR4 VPS29 ENSG00000237494
ENSG00000254067 SESN3 SEC61B ID3 AC073389.1 GATC DELE1 ENSG00000226465 EEIG2 ENSG00000256825 APBB3 RBM27 ENSG00000244573 AC022087.1 PDZD8 PLEKHM2 GALE CNTD1 PURB AC016738.1 OVCA2 SNHG8 DIXDC1 HERC1 GFUS
LRCH3 GOSR1 SOX6 SETMAR RRP12 BTF3 RNF185 SNX29 SECTM1 F2 WDSUB1 STAT1 NOM1 RPAP3 LINS1 ENSG00000205534 USP38 NECAP2 ENSG00000251298 FBXL13 RSL1D1 MSANTD2 PARD6G-AS1 HMGB2 UBR1
ZNF746 SMC4 BCL2L2-PABPN1 RNU5A-1 RABL2B ENSG00000257379 ENSG00000272721 AARSD1 ENSG00000267179 CEP89 AC133552.5 BRMS1 GABBR1 MIPEP BTNL12P LINC01293 MIR6797 PTGER1 NDUFAF1 COPS5 SUZ12 UBE2E1 DIP2C DNAJA1 SUGCT
PNP NME4 PNISR UTP15 CCDC121 MED24 ENSG00000238287 PRPF31 PALMD ZRANB3 RRP7A APOLD1 GNAS RNU6-883P LANCL2 ALG14 GRK4 LTBR AC020659.2 STXBP5-AS1 HDAC10 VIL1 SRGAP2 RNVU1-34 ITPA
ENSG00000272931 TMEM198B CYP27B1 ZMYM1 C15orf40 ENSG00000274760 CORO2A CD2BP2 PHLDA1-AS1 LINC01623 UQCRFS1-DT SLC2A2 MMS22L AC026202.2 ZNF706 ZNF333 ENSG00000242073 MAGEF1 SRPRA AC254633.1 CYP51A1-AS1 GLUL GNA13 H3C8 HMGN1
FBXO30 SRRM2-AS1 AL627171.1 ARID5B BANP ADD3 SPRYD7 OTUD7B IDH1 WDR27 RAD54L MAN1C1 ENSG00000260170 TSLIG1 GYG1 MSH6 MELK TTC23L-AS1 ACOT8 TOR1B AXDND1 ENSG00000260735 ENSG00000197099 LSM8 NPM3
ZNF81 ACTR3C ZNF529 PRDX2 NPW TRAPPC13 RPL38 TRAPPC4 RABGGTB SECISBP2 LSM14B INIP TBCD TBC1D8 POLR2J MIR1226 IPO8 CTH CDCA4 GRB2 ATG10 SERINC5 MFF-DT MANSC1 ARSB
PPP2R3B CD70 TRAPPC10 CYB5D2 FBXL9P LOC124904151 NDUFA3 TMC7 ETV6 OXSM TBCCD1 RPL14 ACOT2 EOLA1 ZBTB39 NDUFC2 UBR2 ENSG00000228839 U2AF2 DOCK7-DT STX18-AS1 CEP170 CENPF SLC2A11 STARD6
RSBN1 AP3S1 ZNF2 TRMT13 GSTZ1 CLDN14 GATD1 RAD51C MKLN1 TMEM140 TM4SF5 ELMOD2 FEM1C LAS1L VOPP1 LOH12CR2 AC063962.1 ZNF136 DEK AQP10 LRIG3-DT PPP4R3B-DT AUTS2 SAPCD2 AC087752.3
TRMU MCPH1-DT NDRG3 ANPEP CHMP6 MAPKAPK5 AGRN ENSG00000265818 HIST1H3B TPX2 PITX3 AC004908.2 MUL1 MRPL18 UAP1 RORA ENSG00000273432 ENSG00000258653 ATOX1 ATP13A1 RNU6-841P ENSG00000265257 EGR1 SKI NDFIP2-AS1
ZCWPW1 VSIG10L GGH MIR3199-2 MAPKAP1 LEO1 RASA3 AC015912.3 NR3C1 AC084125.1 LOC284788 HSP90AB1 BMF RTN4IP1 PTPN21 ATP11A WRAP53 NIFK SLC40A1 NAA35 CAMK2G NDUFV2 ARHGEF12 DCK RBBP8
LRP4 AMBP KATNA1 CBX3 SDHAF2 PER2 ENSG00000225880 ACADSB C18orf54 RNPC3 AC068473.5 SNORA48 MATR3 RCAN1 BLTP1 EXO5 ROBO1 SLC12A7 DISP3 LINC00339 ENSG00000279068 LINC02950 LLPH-DT RBBP9 PDE11A
COX10-DT FXR1 MYBL1 ACE2 RPLP0 IGSF9 RPL5 NFATC2IP DSG1-AS1 SLC39A9 TMEM35B MIR3651 ENSG00000256861 NCAPG2 SYNJ1 GET1 BECN1 VPS50 ACTR6 HNRNPAB ZSWIM8 FAM162A CNIH4 YLPM1 RAB22A
ENSG00000272617 SRRM2 ZNF205 GINS4 MISO1 ENSG00000279212 ACOX3 ENSG00000166272 AC009509.2 ENSG00000116957 RBL2 PKIG LINC01270 SNUPN RPL7 MAX SRSF1 TTBK1 ENSG00000124224 DHX33 POLE BCAP29 NDUFAF7 TCP1 PDRG1
FAM220A MRPS35 ENSG00000225969 SNORA80B MARK3 CENPW NUSAP1 CDC26 HCG15 KNOP1 NDUFS7 AC114271.1 AC092068.1 AGMAT ENSG00000229931 ENSG00000272384 PACSIN2 AF111167.1 RAB1A CENPL H2AX POLR3B NKX2-4 NUDT12 PRDX1
ZNF273 BKGD MIR4289 MAP1LC3A OTUB1 PLOD2 ASB16-AS1 CRTC1 TIPRL RNU5A-8P RAD1 LNP1 SFXN4 AL357314.1 MCM8 IP6K1 NXN FLJ30679 RWDD1 SEPTIN7P1 ANKHD1-EIF4EBP3 POLR2E LATS1 ENSG00000226419 ABHD16B
MXD3 TEX30 ENSG00000213160 RPS12 ENSG00000275198 SF3B3 MRM2 UFL1 BCAT2 USP1 XXYLT1 AC119427.1 HEXIM2 NMT1 AC084018.1 CENPA ZNF484 C17orf67 NRN1 FASN HACE1 ENSG00000271855 STK16 SNX16 NUTF2
SELENOF ENSG00000256950 USP22 SUGT1-DT SOX2-OT RMDN3 SOWAHC AKTIP ENSG00000261832 LTA4H CSRNP1 ANKRD33BP1 EIF4B AASDH DDX55 DHX40 DNAH11 NOXO1 ZNF587B MOB1A ENSG00000246250 COXFA4 FO704657.1 TSLIG3B BCKDHA
RBMS3-AS2 SCNN1A CFAP96 LRP4-AS1 LINC01962 TOX4 DNPEP MCM3 MRPS25 PPP1R12B AL844908.1 KIAA1217 TUFT1 DNAJC19 LPAR6 MRPS16 GFM1 KANK2 SMARCAL1 GORASP2 ENSG00000204709 ENSG00000227722 RPF1 ATM ALDOC
ENSG00000274430 HSPB9 ZNF16 TMED9 TMED10 IL11RA CHD4 GTF2F2 VEGFA YTHDF2 CEP83-DT NEIL1 HES6 AC073508.3 NSUN3 ZNF691 RPL34-DT IGF2 ENSG00000253549 MICOS13 ZNF417 NEDD4 ENSG00000259060 RAD17 PCYOX1
FN1 RUVBL1 SMC6 HIVEP2 DEPDC7 NKTR SCIRT ANK2 ZNF419 HMGCL LINC03014 GHET1 CPSF1 RPP30 MIR4522 PRKAG1 TF TOMM6 DIS3L2 PUS10 SCARB1 YBX1 SCAMP1 PRORSD1P ENSG00000261071
AC022098.4 PWWP2A EIF1B MRPL27 COQ3 ATP13A2 CCNL1 CWF19L1 RPL21P43 NCOR1 PGM2L1 VCPKMT RPS21-DT NQO1-AS1 ZMYND11 ANKRD49 WDR13 ATG3 PLPBP TNKS2-DT SLC2A1 LSAMP ELMO2 HOMER2 RBM26-AS1
ZNF670 THAP12 CHMP3 CAAP1 TMEM101 SDE2 SLC25A12 ANAPC10 APEX1 H2BC15 SNORD104 KRT7-AS SGSM2 OMA1 ZNF430 MAP4K5 EXOC1 RNF123 TOMM5 COPS7B MC1R CNTROB CHRAC1 LYRM1 AC026471.4
MYEF2 EIF4A3 ZBED5-AS1 PTGR2 ZBTB4 PARG ENSG00000249240 RACGAP1 ARPC5 NDUFB7 ZSCAN30 IQCK CD68 SALL4 ENSG00000270084 CHCT1 CRK COX15 HTD2 C1QTNF6 ENSG00000258465 H2AC16 POMZP3 NDUFAF4 NELFE
SUCO DMWD PARL ANKRD17 SKA3 AC007881.3 SDF2 CGGBP1 PEX26 ENSG00000100101 ZDHHC4 HSPA4 HPS6 FBXW9 SEPTIN7P13 CSGALNACT2 FASTKD2 PLPPR1 TM4SF19-AS1 CDR2 WBP2 RPS16 SNORD25 ATG7 ENSG00000259522
ZNF391 AC005696.1 ACTR1A PDIK1L WDR90 AC079949.2 BICRA ABCA17P HAUS8 CCT8 CTHRC1 TPCN1 AKAP9 ZNF180 PHB2 VNN3P CYP20A1 CDK19 ZNF622 MYC CXXC1 PHF1 CENPO ENSG00000267059 RNU4-1
FOSB R3HDM4 OBI1 MRPL54 BMP2K LONP1 MICB TBL1XR1 STAG3 EME2 CASP6 POLR3D DOT1L ZFYVE1 C1D IVD BCL2L12 PLEKHJ1 COX7A2 NUDT17 B9D2 TGFBRAP1 ZNF552 RPS10-NUDT3 AC008572.1
EIF3D STRADA CLN8 NLK ANKRD34A ENSG00000267001 MRPS2 SUGT1P1 USP38-DT MAPDA CDKN1B PLG SMIM13 LINC02015 GTF2A2 MSANTD4 Z93930.2 SNAPIN NFYA NR2F1 GABPB1 LINC01775 USP45 ENSG00000254929 SECISBP2L
PRDX5 ZER1 ENSG00000115239 ENSG00000230201 SOS1 ATG13 INTS12 MRPL12 TMEM141 MRPL20-AS1 MIR1302-3 GPR146 RPL26L1-AS1 SLC25A4 MXRA7 APOC2 DYRK2 USP49 METTL14 ATP8B2 TADA3 CLN3 DPY19L1 PCDH1 AAR2
C17orf75 CTDSP2 B4GAT1 KCTD5 DVL1 ZBTB7A ATAD2 KATNBL1 PNLDC1 TMEM167B SERINC4 AC092171.4 SNHG33 AC009088.1 NUDT16L1 UBE2O CNPY2 CFB BASP1 NAA25 CLCN7 RPS15 INSR ENSG00000258384 TEX48
UBQLN4 SNRPE AP1G2-AS1 SLC15A4 THAP10 AC009133.2 SPATA20 ENSG00000248375 CD320 TMEM219 RGS20 ATF7IP2 ENSG00000279799 TMEM14A SS18L1 SMG5 ENSG00000278400 HSPBAP1 PSMB6 SNRPA1-DT LINC01970 LIPT1 DHRS2 LHFPL6 LEMD2
ENSG00000221990 CUEDC1 CCZ1P1 NENF LOC105372558 C1orf21 SNRNP70 H3P41 CCDC122 ZNF790 ZNF649 MIR7-3 TTC14-DT DYNLT2 DDX5 SEPTIN7-DT RPS28 FAM222A ST3GAL2 CTPS1 RGS12 CAPN10 TXLNA UIMC1 HDAC5
NPLOC4 SAT1 SLC49A4 VTI1B UXS1 HEATR1 ENSG00000267452 DHX37 GFM2 ADAT2 VPS11 SNAI3-AS1 FTSJ3 HM13 TNFRSF6B PHF14 RFC1 SCAANT1 TNRC18 TMEM255A ULK4 UBE2D3 SMARCC2 ARL1 HSF4
ZAR1L ZKSCAN3 TSPAN4 C12orf60 ENSG00000236021 RPL4 ZNF101 ENSG00000267335 AL512625.2 ENSG00000279865 GPSM2 SUPV3L1 ENSG00000248121 POLA2 MIR3188 SEC61A2 ENSG00000235020 ECI2-DT HSPA1L ASAP2 PDE4DIPP6 PANK3 MEG3 FER H4C2
SCN1A CDK2 TUBGCP2 RMI1 TNRC6C AL390294.1 ING3 ZNF652 CYB561A3 PPP1R3E BET1 NSMCE1-DT MTERF3 MAP3K8 MGRN1 MIR300 SCX ENSG00000273345 C1orf52 TMEM116 HDAC4-AS1 AC245140.2 PIK3R1 ZC3H14 RRAS2
CDKL3 KDM2A TSGA10 MSC-AS1 CHRNA5 GSTO1 TOR1AIP1 SRRT CRTC2 NDST2 SCOC ENSG00000258325 ENSG00000255966 PUM1 C1orf74 AAAS FIGNL1 PYCARD-AS1 SPTAN1 SRCAP NCAPD3 ENSG00000279259 BZW1-AS1 FABP5 ENSG00000227671
UNC93B1 MTCL2 PHYHD1 UBE2E3 SLTM INTS14 MTFR1 KDM3B CCDC8 DNAJC2 PDE8A TM7SF3 ENSG00000253618 CEBPA PAFAH2 CLUH R3HCC1L ZNF767P KNSTRN DNAJB12 LOC100507250 H3C1 ZKSCAN5 AL034548.1 SYT1
MRPL30 ME2 ENSG00000283189 ENSG00000271430 FBXO17 SNHG32 DMXL1 Z98752.4 AC009118.2 ENSG00000266824 LIN37 RAB3A AFG2A ASXL2 KLF7 TLNRD1 PSMD5 PDCD7 MEF2C-AS1 LINC00690 SMARCD1 COX18 HSD17B11 CAMTA2 UBALD2
STX6 DBNL LINC00886 DNAAF3 ENSG00000257155 MORN4 TRAIP H3C12 GSK3B BDNF-AS HPR MTRFR CASTOR3P AC018695.6 ATG4A AC139493.2 DRC12 MAPK8 IFI35 SPICE1 WDR5B PSMB10 OLFML3 AC145207.7 PARS2
ARID4A THAP1 SNORD48 ZBED8 ENSG00000215154 LTAP1 ERC1 AIFM2 PXMP4 ENSG00000260342 AL021878.2 ABCE1 AC134772.1 L2HGDH GPKOW ENSG00000261348 ITK AC008443.4 SAR1A PPIA ENC1 NUP54 AREL1 MCRIP1 MARS1
LAPTM4B SETD5 RAN RAB3C LYPLAL1-DT BANF1 MKNK2 LIN52 RPS24 ENSG00000133961 NFKBIB UBR7 QRICH1 ENSG00000249740 SIN3B AC117394.2 DPY19L3 ENSG00000272896 ENSG00000259316 PCDH10-DT ZNF341-AS1 TGIF1 UPK2 VPS36 ADM
SERPINE1 AFG3L1P ENSG00000260233 ZNF286B MOGAT3 ZNF106 GOLT1B DAXX PGRMC1 GAB1 ENSG00000255992 VPS37D COMMD7 TMED1 LRRC59 B4GALT4 ENSG00000245904 TMEM203 SDK2 IGF2R ZNF134 VIRMA-DT RBM24 GAN MYL6
HSP90B1 ENSG00000230337 USP31 TLE6 AC126763.1 ARHGAP26 BSCL2 POM121C POLG2 BOD1 PSMG3-AS1 TMEM41B ZRSR2 GNL3L CYCS STIM2-AS1 WDR7 TRAM1 BTBD6 ENSG00000215110 DCAF1 AC008440.3 TIGD3 PKN3 BBS1
COASY RSRC1 RNU6-237P WFS1 TMEM234 RXRA RGL2 TRAPPC6A PRCC SEC13 SAP30L AP5Z1 SLC17A7 MIR3926-2 POLR2M EI24 CRAT RAB21 AKAP8 GMFG GTF2IRD1P1 ENDOV MBD6 ZNF682 CBFA2T2
AMPD3 AC074212.1 BAZ1B ENSG00000224311 ANXA2R EVI5 SPAG5 POP1 DIAPH1 KLHL27 FAM76B NUBP2 ACO2 MIR4754 RAPGEF6 DOK6 MED13 PKN2 IL17RA SP2 EIF4G2 PARN SLC25A3 PDF HEXD
DDIAS ENSG00000158747 ASPSCR1 WDR53 DNAJC24 LRCH4 MAP2K2 ATP5MF NOC2L CTTN DICER1-AS1 EXD2 JOSD2 ZC3H7B DNAAF4-CCPG1 ANKRD13C-DT STAM2 LOC101927993 NREP ENSG00000228293 C6orf89 DNAAF19 FANCL RUSF1 DAPK2
PSMB3 ENSG00000270673 ZNF546 ENSG00000267188 COQ2 DHX16 YAE1-DT CEBPA-DT LPCAT1 LOC124900399 ZYG11B NME2 SNU13 CTDSP1 CNKSR3 AP003119.3 AC098934.4 SMIM20 CDKL1 PSORS1C1 INO80D PCSK9 ENSG00000233396 RBAKDN SNORD57
KBTBD6 WDR73 EP400 FOXRED1 TSPYL1 SRP9 ZNF574 KLC4 PHTF2 SNORD14B RSPH3 TIGD2 ZNF709 CCDC159 ENSG00000244560 ING2-DT EDEM3 ZDHHC1 SGTA ALDH7A1 RLIG1 EHMT1 ATAD1 ENSG00000279407 PLEC
EFL1 SOCS7 TTYH3 TMEM175 ATP1B3 ZCCHC24 SKA2 TIGD6 ENSG00000235944 FGD4 AC010761.2 ENSG00000270332 VDAC3 ADAM9 GOPC ADAMTSL4 MAK16 MIEF1 ENSG00000230289 NPTN BUB1B GABARAPL1 FITM2 TATDN2 APEH
ENSG00000228816 ZNF225-AS1 ARHGAP33 UBE3D AKIRIN1 C11orf98 AP2B1 ATG2A HDIP1 MIR153-1 MRTO4 DCAF12 RNU6-678P MRPL15 NFYB TCTN1 MTLN KRABD2 AC087289.2 MEIS1 URB2 ENSG00000273596 APTX NUBPL STYX
PIDD1 RUSC1-AS1 LINC02614 PIGO GAK THUMPD3 REPS1 KCTD20 KIAA1191 NBPF1 DIPK2A ENSG00000255790 HSPD1 SEC14L5 H1-4 AC034102.3 PDCD10 PKM DEPDC1 CLIC1 CCDC194 SNHG10 TAF9 MIR17HG ELOA-AS1
TTLL11 SNORD26 BBS10 DKC1 SACK1D RN7SL391P TRIM13 SMG6 FGF11 COG8 IBA57 ALAD EIF3L ACADS EML6 CLEC16A IWS1 RPL12 ACAD11 TNPO2 AC084871.1 ELK4 CLPTM1 PCDHB2 ARHGEF19
NUS1 HCFC1R1 ZNF524 SERTAD3-AS1 TNS1 POGLUT1 C1orf159 MPHOSPH6 STAM DNM3 FAM234A LRRC8E SNHG19 SHANK2 EMC9 ZNF610 LOC124905119 BTRC LOC124900339 SMARCA2 ENSG00000215464 NAA38 DTYMK DNAJC16 BCDIN3D
PTRHD1 COG4 H2AC13 ACAD8 SPINT1 ENSG00000125514 MPDZ RPL41 UBE2V2 ENSG00000188459 LINC01275 GTF2H1 PARP16 SARAF APOL2 GTF3C5 SNAI1 HES1 HINT3 SORT1 TMEM107 PAXBP1 TMEM165 ENSG00000276107 ATP6V0C
SAMD15 PPAN-P2RY11 SPG21 GSK3B-DT ASNSD1 SHC4 APMAP CFDP1 STXBP4 TCEANC ZNF189 AC134349.1 PI4K2A HYKK CCDC157 NUP42 PTP4A1 NDUFA10 COQ4 CNOT7 SLC25A53 APOF PHF7 PLAG1 TTC31
ENSG00000268750 SDAD1P1 ZNF570 PLK1 TRAF2 TSPAN31 CCDC18 ALDH1B1 LDLRAD3 HCG20 RCN2 CHMP4A DEDD2 LARS1 PLGRKT SZT2 KCNC3 AP1B1 AK6 ENSG00000238266 PCBP1-AS1 MOV10 SPAG9 STRBP RNF4
MIR4482 ATP10D WDR4 RNU6-9 MPC2 NKX3-2 SMIM26 ZMYM3 TUBE1 SLC5A3 H2BC7 RNASEH2C ABCA5 TMEM177 SCRN3 THG1L EEIG1 RAB2B ARMH4 APOA2 CCNA2 ENSG00000276470 BCS1L PTPN4 RIBC2
SNORD65 DCXR-DT STYXL1 FZD3 ABLIM2 FOXA3 THYN1 COX6B1 HTT-AS ALKBH5 TMT1A ATE1 KHSRP ETFDH PFKFB3 LOC100507053 TMEM217 NFS1 PPP1R37 EIF2S2 NSG2 TRIM46 NTPCR SLC38A9 TRAPPC9
SNORA65 ERCC3 U2SURP PRRC2A ZFR NEK7 PIGB LEMD3 ZNF511-PRAP1 ENSG00000275634 SLC25A28 SESN1 SPATA33 NPPA-AS1 TCEA2 ILKAP BRD3 ENSG00000261419 ARID2 COMMD10 ENSG00000278952 SQLE-DT ENSG00000262583 SORD RRP36
ENSG00000206828 TMEM126B RNASEH2B RLIM RPL8 HRAS PTOV1 PSPH ANKS1B ARMC7 SRP72 REXO4 SLC60A1 SDHAP1 TDRG1 CHEK1 TTLL3 YKT6 AJ003147.2 RPS11 MAD2L1 VMO1 ZSCAN25 C22orf23 ENSG00000262099
MANBAL PPP1R3D AL109945.1 FOXQ1 ZBBX LEKR1 UGT2A3 ENSG00000266501 LOC124900372 COG2 IFT80 RBAK AL031665.2 AP003068.3 SETD9 PABIR1 HMGCR PSMD9 ZBTB44-DT STK38L INTS15 NUP85 ECE1 LSM10 AC135050.5
SIDT2 ZNF248 DMAC2L LUZP1 RBMX2 LOC100422188 MIR191 HES4 PLK2 ZNF230 LARP1B RNVU1-15 GMDS DDX10 ENSG00000166848 CHN2 ZHX2 PEMT BOD1L1 DLD TMOD3 H1-10 ZNF708 KCNIP2-AS1 SUMO2
RASGRF1 TUBD1 H2BC4 PLXNB1 ENSG00000214646 SNX14 CCDC125 ENSG00000196096 MED6 RDH14 ENSG00000196951 RARG LSR RAB33B ELOF1 KIAA0586 RSRC2 SPTLC1 BBS7 LMF2 PIKFYVE PRMT2IP AC008764.6 LZTR1 ZNF511
APC APLF C8orf76 ENSG00000228432 GPR107 TRIM32 NDUFV1 XPO1 NDUFS8 NFKBIA ENSG00000217094 MERTK SDR39U1 RUSF1-DT H3-3B ENSG00000266929 CDCA5 GALK1 MSH5-SAPCD1 ZNF773 PDPR ZNF653 LBX1 LFNG MYL12A
GPX8 ZNF625 PDIA4 LARP1 CLK4 FUT5 RUFY3 ELOC MIR924HG LINC01409 EIF3G ENSG00000272762 KANSL1L GUSBP11 BAP1 FMC1 GON7 MIR7111 ENSG00000250938 ENSG00000248161 TUBGCP6 ENSG00000246560 AC239799.1 PITPNB FAH
SMAD4 PLRG1 TAF5 NEK8 ZC3H3 MAEA SNRPA MRPL19 CDH24 MTF1 ZNF470-DT YTHDF3 THBS1 SLC12A2 ERBB2 SNORD12B SDAD1 ENSG00000228348 ENSG00000230695 CIAPIN1 POLR3F BDP1 ANKRD13B ATP13A4 BDH1
POU2F1 SNRPD3 ADAMTS1 AC242426.3 FAU ARFGAP2 BAG2 TADA2A HARBI1 KLHDC10 ZFP91 MIR210 DROSHA CARHSP1-DT PTP4A2 H2AC15 INPP5K HGD MTFR1L BTG2 AFG2B TMEM14B ZNRD2 GNL3 AC104662.2
AC133550.3 ANKHD1-DT ENSG00000271991 SLC25A26 ENSG00000255968 ENSG00000269921 MRTFA RGMB-AS1 CSAD ZCCHC17 TRUB1 USP53 ENSG00000269107 AC025766.1 R3HDML-AS1 ZBTB35 HGH1 PRELID2 ISG15 PGLS PFKFB2 ENSG00000273189 COIL ARPP19 ENSG00000279605
CLU CNOT12 TRMO CUEDC2 GLYATL1 VIRMA LOC100996437 ZNF787 ZNF684 ACSL3 COX7C MIR205HG GNAL DEPTOR RN7SL346P CAPN15 MIR762HG RNY4 RNF213-AS1 SHMT2 ENSG00000267852 VPS4A AP2M1 ENSG00000228175 TSEN54
ALKBH3 CHST12 ZNF566-AS1 ENSG00000275038 AP000688.3 FIZ1 UGGT2 ATXN7L2 TMEM128 CLASP2 CCDC59 AGPAT5 EBPL HBP1 ENSG00000260352 RPL37A NPC1 COPE CUX1 MIR548AW ACVR2A BICD1 MIMS1 RBX1 ARFRP1
ATPAF1 LRRC49 PAIP2 CD2AP MFAP1 MPST RPL11 DCTN2 WARS2-AS1 EIF3F ALPK1 ARL2BP TBC1D5 SLC16A3 RESF1 PREB JPT1 AL359397.1 ATP6V0B DPM2 LAPTM4A SNRPF NCAPD2 NOLC1 LRRIQ1
ENSG00000255145 CAMK2D MIR181A2HG ZNF25-DT P2RX5 ENSG00000176654 TMCO6 SRPRB FOS RPS29 CGRRF1 STRIP1 IBA57-DT RAB3IL1 RAB11B-AS1 RNU6-992P ENSG00000212127 TOB1-AS1 PAXIP1 NOP58 ENSG00000227775 TRAV2 SH2B2 POLE2 MZT1
TTC9C IL17RD ZNF22-AS1 HSDL1 DHX57 NOXA1 SCAND3 LMNB1 SHLD3 CDAN1 AMZ2 ZDHHC5 SYNJ2BP-COX16 ZNF329 FUBP3 DLGAP4-AS1 ASB8 ENSG00000277142 SLC4A7 CTSV DRC4 RBMS1 ENSG00000263212 TIMM10B ZNF34
CALCOCO1 MST1L TUT7 BLOC1S5-TXNDC5 HSD17B1P1 CDNF SLC25A32 LINC00607 WAC DBF4B ELAVL1 RWDD2A ARMC6 FKBP3 PPP1R2 ENSG00000280571 EPB41L4B ENSG00000259738 AHCY RPL27A ADO PIM3 PEAK1 GLT8D2 DENND3
OIP5 WDR37 MLF2 FUZ F12 SEC1P ACTB STPG4 CCNT1 PRPSAP1 CRACR2B snoZ196 ELL3 KATNB1 ENSG00000273106 ENSG00000276141 NCAPH TTLL4 ENSG00000278144 EOLA2-DT RBM33-DT PPM1H CARD8 WBP11 ENSG00000259943
NDC1 TXNL4B DQX1 TMEM161B-DT ENSG00000245750 ZNF628 ENSG00000225808 CKS1B CCNK MTMR9 PRKCI SNORA57 VSIG10 TPM4 LYPD5 CLCC1 QTGAL AC134682.1 TSPYL5 CCDC85C ZNF778 LPXN RANBP1 FBF1 UTP6
SMG9 NAV2 ENSG00000277119 MRPL47 AGBL5 MUC1 CPSF7 RNU6-2 ZNF543 ZNF280C ZNF470 RTKN2 ESD ENSG00000259784 ENSG00000220937 MYLIP DDX31 LINC01572 CKMT2-AS1 COPS6 NUP37 TPK1 H2BC14 DBT TATDN3
MRPL57 TMEM259 ENSG00000268643 RBM4B DNAJC17 BUD13-DT B4GAT1-DT TIGAR ARL13B G6PD HSPA1A ENSG00000277072 ISL1-DT WDR11-DT LOC158434 SLC4A2 MIR7845 CEP290 LRR1 DNAJB4 EIPR1 CWF19L2 GTF3C6 RNU6-92P TMSB10
POFUT1 ARL6IP4 SPPL3 BRCC3 ENSG00000218749 TASOR2 SOX5 MRS2 RNU5D-1 ZNF584 BTG1 RNY3 ENSG00000169093 TRMT5 SLC30A7 EPS8 VTA1 H3C7 MED1 RANBP3 CSNK1G1 ZBTB5 KLC1 SDHD EPS15
CHFR COA4 GLMN KLHL21 BRCA2 FRG1-DT ANAPC13 TBPL1 ARHGDIA ENSG00000251131 TYW1 GRK2 PCNX4-DT LINC02363 ENSG00000256028 STC2 UBE2T NDUFAF6 FBXO16 MRM1 LOC100131496 DTD2 ABHD17B PDSS1 IZUMO1
